JDP2 (Jun dimerization protein 2)
Homo sapiens, TFLink, small-scale evidence

Targets (2):
- ATF3 (activating transcription factor 3): chromatin immunoprecipitation assay, inferred by curator [GTRD, TRRUST]; PMID 27924024, 29087512, 22989952, 19233874
- DDIT3 (DNA damage inducible transcript 3): chromatin immunoprecipitation assay, inferred by curator [GTRD, TRRUST]; PMID 18396163, 29087512, 27924024
